histone H3K9me2 methyltransferase activity
Homo sapiens, Gene Ontology annotations

Catalysis of the reaction: N6,N6-dimethyl-L-lysyl9-[histone H3] + S-adenosyl-L-methionine = H+ + N6,N6,N6-trimethyl-L-lysyl9-[histone H3] + S-adenosyl-L-homocysteine. This reaction is the addition of a single methyl group to the dimethylated lysine residue at position 9 of histone H3, producing histone H3K9me3.

Identifier: GO:0140947
Synonyms: histone dimethyl-lysine(H3K9) N-methyltransferase activity (H3-K9 specific); histone H3K9me2 methylase activity
Parent terms: is a histone H3K9 methyltransferase activity
Aspect: molecular function
Evidence codes: EXP inferred from experiment; IEA electronic annotation; ISS sequence or structural similarity

Genes annotated directly (5):
- EHMT1 (euchromatic histone lysine methyltransferase 1): enables, ISS; IEA
- SETDB1 (SET domain bifurcated histone lysine methyltransferase 1): enables, EXP PMID:11959841; EXP PMID:14536086; IEA
- SETDB2 (SET domain bifurcated histone lysine methyltransferase 2): enables, IEA
- SUV39H1 (SUV39H1 histone lysine methyltransferase): enables, EXP PMID:10949293; EXP PMID:18004385; IEA
- SUV39H2 (SUV39H2 histone lysine methyltransferase): enables, EXP PMID:10949293; IEA
